Organism: Sus scrofa
Source: Gene Ontology annotations
Aspect: biological process
Evidence codes: IBA biological aspect of ancestor; IEA electronic annotation; ISS sequence or structural similarity

Genes annotated directly (4):
- PRX (periaxin): involved in, IBA
- PALS1 (protein associated with LIN7 1, MAGUK p55 family member): involved in, IEA
- NDRG1 (N-myc downstream regulated 1): involved in, IEA
- SOD1 (superoxide dismutase 1): involved in, ISS

GO term: peripheral nervous system myelin maintenance
The process in which the structure and material content of mature peripheral nervous system myelin is kept in a functional state.
Identifier: GO:0032287
Synonyms: myelin maintenance in peripheral nervous system; peripheral nervous system myelin sheath maintenance
Parent terms: is a myelin maintenance; part of myelination in peripheral nervous system
